# negative regulation by host of viral exo-alpha-sialidase activity

Organism: Mus musculus
Source: miEAA, miRPathDB GO Biological process mature

microRNAs (1):
mmu-miR-133b-3p
